Structure: Daaap
Species: Caenorhabditis elegans
Database: WormBase anatomy annotations
Description: Embryonic cell of pedigree Daaap.
Identifier: WBbt:0005874
Parent terms: is a body wall muscle cell from D lineage; is a embryonic cell; is a DLL muscle

Genes expressed here (4):
- fkh-2 (Forkhead box protein fkh-2): WBPaper00004461
- hlh-1 (Myoblast determination protein 1 homolog): WBPaper00002044
- pha-1 (F-box domain-containing protein;FTH domain-containing protein): WBPaper00002047
- pes-1 (Forkhead box protein pes-1): WBPaper00001926
